MTA2 (Homo sapiens): relations recorded in MSigDB transcription factor motif sets

MTA2 has its expression controlled by EGR1; EGR2; EGR3; ELK1; GATA1; GTF2A1; GTF2A2; GTF3A; KAT2B; LEF1; RFX1; STAT6; TP53.